mannosyltransferase activity
Danio rerio, Gene Ontology annotations

Catalysis of the transfer of a mannosyl group to an acceptor molecule, typically another carbohydrate or a lipid.

Identifier: GO:0000030
Parent terms: is a hexosyltransferase activity
Child terms with annotated genes: alpha-1,6-mannosyltransferase activity (2); alpha-1,2-mannosyltransferase activity (3); alpha-1,3-mannosyltransferase activity (1); dolichyl-phosphate-mannose-protein mannosyltransferase activity (5); GPI mannosyltransferase activity (2); tRNA-queuosine(34) beta-mannosyltransferase activity (1); alpha-1,4-mannosyltransferase activity (1); GlcNAc(2)-PP-Dol mannosyltransferase activity (2)
Aspect: molecular function
Evidence codes: IBA biological aspect of ancestor; IEA electronic annotation

Genes annotated directly (5):
- pigm (phosphatidylinositol glycan anchor biosynthesis, class M): enables, IBA
- pomt1 (protein-O-mannosyltransferase 1): enables, IEA
- pomt2 (protein-O-mannosyltransferase 2): enables, IEA
- tmtc1 (transmembrane O-mannosyltransferase targeting cadherins 1): enables, IBA
- tmtc4 (transmembrane O-mannosyltransferase targeting cadherins 4): enables, IBA

Further genes annotated to more specific terms (7):
alg11, alg2, alg9, pigb, pigv, qtman, tmtc3
